Transcription factor: ZNF860 (zinc finger protein 860)
Species: Homo sapiens
Database: ChEA3 tissue library, skin
Content: genes co-expressed with the factor in samples of this tissue

Co-expressed genes (300):
TNFRSF10A, FERMT1, PTHLH, PKP2, ARHGAP8, LIPG, ZBED2, NLRP3P1, PLS1, LAMA3, CORO2A, IRF6, ANXA3, KIAA0040, IL1A, WNT7A, MYH16, GALNT3, CLTRN, C1orf116, TGFA, FAM169A, ITGA6, UGT1A6, NKX1-2,
CT62, ITGA2, UNGP3, XDH, F3, AP1S3, GRAMD2A, F11R, USP43, FGD6, BNC1, ABRACL, ADGRF1, SCD, FDFT1, PLAU, SERPINB5, OCIAD2, DSG2, ANXA8, AP1M2, SLC38A1, RPS6KA1, AC068279.3, OSBPL10,
FGFBP1, PLEK2, PADI3, CDH3, MISP, NET1, CD24, RP11-544M22.13, TJP2, GJB5, CDCP1, RP6-191P20.3, TSPAN1, MOB3B, F2RL1, NOLC1, ARTN, PROSER2, STAMBP, PRKCQ, NLRP2, MACC1, C1orf74, LPAR3, CARD10,
CDH16, CHRNB1, LTA4H, RP11-456N14.6, GSTCD, GTF2H3, SLC2A9, MAP3K9, PRKCI, ERVMER34-1, CYP27B1, LAMB3, FLRT3, PIP5KL1, BAIAP2L1, STARD4, KPNA7, CARD11, CHMP4C, DAPP1, HMGB3, TMC7, ABTB3, ALDH1A3, GPR87,
RASGEF1A, EDARADD, MST1R, FUT1, DDX21, BIK, CLDN7, SPATA31F2P, SQLE, PAWR, TMCC3, STK26, S100A10, POLR1B, LRRC8A, CAB39, TNFRSF21, PCDHAC1, B3GNT5, DAO, OR10S1, SET, LUZP1, NPBWR2, GLRX3,
ARB2BP, DCBLD2, SLC35F2, CTD-2105E13.6, BMAL2, APOBEC3A, SH2D5, KRTCAP3, JPH1, ZBTB45P2, TMEM265, GJB4, SELENOI, JPT1, LAMC2, CLCN1, HMGA2, CNKSR1, AGPAT5, FGF11, TDRKH, ADAM8, SLC38A5, LRRC61, ATP5MC1P6,
HOMEZ, B3GNT3, ITGB4, SLC52A3, PSTPIP2, SOX15, PLAAT2, PHLDB2, PABPC1P6, CFAP20DC, ITGB6, CELA3A, DSCAM, MSMO1, IFNLR1, EFCAB8, ABHD3, KLK4, COL4A6, FGF19, PROKR2, ZP3, UGT1A3, CDK18, SPMIP9,
FAR1, GALNT14, SRMS, CD1D, AREG, RBBP8, RP11-547M24.1, POLR3G, LSR, WNT9A, PCSK9, ST14, NAT10, CYP51A1, AJUBA, RP5-862P8.2, TDRP, FAM187B2P, FBXO16, MDFI, SINHCAF, PHB1P15, SSX7, ARPP19, AMIGO2,
MMP20, SEMA4B, P2RY2, KDF1, FSTL4, ENTPD3, PXN, ALDH7A1, ARID3B, PRKCZ, HES2, ZNF365, KRT8, CYCS, ARHGEF28, ARL14, GAST, ADORA2B, MAPK6, NUTM1, SLAMF9, LYAR, HTR7, HSD17B12, NDUFA3P3,
S100A14, PRR5-ARHGAP8, CTC-479C5.6, AAGAB, ANXA8L1, GPR39, RUVBL1, COA7, SEC23B, G3BP1, PLEKHG3, CSNK2A1, TRBV6-9, LDLR, GLS2, RP11-250H24.2, MCU, DLAT, ALPG, GALNT18, LEMD1, JPT2, SOST, PROCR, OR6U2P,
PHACTR3, SRD5A3P1, MALL, LRATD2, M1AP, GOT2, HAS3, TMEM40, PTPRK, PPM1J, PPP4R1, DCUN1D5, SSC4D, RP11-632K20.6, OR5B17, ZFP57, NF1P12, USP14, GINS1, TXNDC17, GJB3, FST, MRPL3, MET, BRCA1,
DDX43P1, CKMT1A, LPCAT4, IDI1, IQCB1, UGT3A1, SDAD1, HSPD1, UBE2K, RTKN, PMEPA1, RASSF6, DNM1L, ZNF90, GALE, CFAP263, AMMECR1, NAE1, DDX1, ELOVL6, CGB1, GDPD1, PRSS45P, STAP2, RHPN2
